Organism: Schizosaccharomyces pombe
Source: Gene Ontology annotations
Aspect: molecular function
Evidence codes: IEA electronic annotation

Genes annotated directly (2):
- hxk2 (hexokinase 2): enables, IEA
- hxk1 (hexokinase 1): enables, IEA

GO term: D-glucose binding
Binding to D-enantiomers of glucose.
Identifier: GO:0005536
Parent terms: is a monosaccharide binding
